Disease: lipoatrophic diabetes mellitus
Species: Mus musculus
Database: Rat Genome Database disease ontology annotations
Description: A type 2 diabetes mellitus that is characterized by severe insulin resistance and lipodystrophy.
Identifier: DOID:11712
Synonyms: FAMILIAL PARTIAL LIPODYSTROPHY 2; lipoatrophic diabetes
Parent terms: is a lipodystrophy; is a type 2 diabetes mellitus
Evidence codes: IEP expression pattern; IMP mutant phenotype; ISO sequence orthology

Genes annotated directly (3):
- Ccr2 (C-C motif chemokine receptor 2): IEP PMID:19277603; IMP PMID:19277603
- Insr (insulin receptor): IMP PMID:14722613
- Lmna (lamin A): ISO from ClinVar PMID:12015247; ISO PMID:12196663
